GOBP_PROTEIN_O_LINKED_GLYCOSYLATION_VIA_N_ACETYLGALACTOSAMINE
Mus musculus, MSigDB 2026.2.Mm, GO biological process

protein O-linked glycosylation via N-acetylgalactosamine

Exact source: GO:0016266

Members (17):
C1galt1, Galnt1, Galnt10, Galnt13, Galnt14, Galnt16, Galnt18, Galnt2, Galnt3, Galnt4, Galnt6, Galntl6, Gcnt1, Gxylt1, Gxylt2, Pomgnt1, Xxylt1
